Organism: Homo sapiens
Source: Harmonizome dataset PFOCR Pathway Figure Associations 2023
Set type: pathway

Genes (29):
- CCNE2 (cyclin E2)
- CDK4 (cyclin dependent kinase 4)
- RB1 (RB transcriptional corepressor 1)
- CCNB2 (cyclin B2)
- CDC6 (cell division cycle 6)
- CCNA1 (cyclin A1)
- TFDP1 (transcription factor Dp-1)
- CCND3 (cyclin D3)
- CCNB1 (cyclin B1)
- CDC25A (cell division cycle 25A)
- ABL1 (ABL proto-oncogene 1, non-receptor tyrosine kinase)
- CDK6 (cyclin dependent kinase 6)
- CDKN1A (cyclin dependent kinase inhibitor 1A)
- CDKN2A (cyclin dependent kinase inhibitor 2A)
- CCNA2 (cyclin A2)
- CDK2 (cyclin dependent kinase 2)
- GSK3B (glycogen synthase kinase 3 beta)
- RBL1 (RB transcriptional corepressor like 1)
- CDC25C (cell division cycle 25C)
- CDC7 (cell division cycle 7)
- PCNA (proliferating cell nuclear antigen)
- CCNE1 (cyclin E1)
- WEE1 (WEE1 G2 checkpoint kinase)
- CDC25B (cell division cycle 25B)
- CCNB3 (cyclin B3)
- PLK1 (polo like kinase 1)
- CCNH (cyclin H)
- CCND2 (cyclin D2)
- SKP2 (S-phase kinase associated protein 2)

Gene set: PMC3127207__F4
GenMAPP Diagram of Cell Cycle Pathway Genes Regulated by Luteolin in E2-Treated MCF-7 Cells (Pathway Figure Optical Character Recognition, )
Study: PMC3127207
Link: https://pfocr.wikipathways.org/figures/PMC3127207__F4.html
